Organism: Mus musculus
Source: miEAA, GO Annotations indirect mature

microRNAs (2):
- mmu-miR-124-3p
- mmu-miR-466g

microRNA set: fusion of sperm to egg plasma membrane involved in single fertilization (GO:0007342)
